Organism: Mus musculus
Source: miEAA, miRPathDB GO Cellular component mature

microRNAs (4):
- mmu-miR-1932
- mmu-miR-2861
- mmu-miR-450a-5p
- mmu-miR-5104

microRNA set: cytoskeleton
